Organism: Macaca mulatta
Source: Gene Ontology annotations
Aspect: biological process
Evidence codes: IBA biological aspect of ancestor; IEA electronic annotation

Genes annotated directly (1):
- DYRK3 (dual specificity tyrosine phosphorylation regulated kinase 3): involved in, IBA; IEA

Genes annotated directly: involved in, IEA (5):
ATAD5, CDC25A, CDC25B, CDC25C, NPM1

Further genes annotated to more specific terms (16):
CCNB1, CCND1, CDC7, CDK1, CDK4, DBF4B, DTL, FBXO5, RAB11A, RAD51B, RAD51C, RCC2, RRM1, RRM2B, STOX1, VPS4B

GO term: positive regulation of cell cycle G2/M phase transition
Any signaling pathway that activates or increases the activity of a cell cycle cyclin-dependent protein kinase to modulate the switch from G2 phase to M phase of the cell cycle.
Identifier: GO:1902751
Synonyms: up regulation of cell cycle G2/M phase transition; up-regulation of cell cycle G2/M phase transition; upregulation of cell cycle G2/M phase transition
Parent terms: is a positive regulation of cell cycle phase transition; is a regulation of cell cycle G2/M phase transition
Regulates: positively regulates cell cycle G2/M phase transition
Child terms with annotated genes: positive regulation of G2/M transition of mitotic cell cycle (19); positive regulation of G2/MI transition of meiotic cell cycle (3)
